Organism: Xenopus laevis
Source: Alliance of Genome Resources disease annotations
Evidence codes: IEA electronic annotation

Associated genes (1):
- ccdc146.L (coiled-coil domain containing 146 L homeolog): implicated via orthology, IEA based on CCDC146 (Hsa)

Disease: spermatogenic failure 94
A spermatogenic failure characterized by multiple morphologic abnormalities of the sperm flagella and markedly reduced progressive sperm motility that has material basis in homozygous mutation in the CCDC146 gene on chromosome 7q11.23.
Identifier: DOID:0070593
Synonyms: SPGF94
Parent terms: is a autosomal recessive disease; is a spermatogenic failure
